# Glaucoma 1, Open Angle, G

Organism: Homo sapiens
Source: Rat Genome Database disease ontology annotations
Evidence codes: EXP inferred from experiment; IAGP association of genotype and phenotype

Genes annotated directly (1):
- WDR36 (WD repeat domain 36): EXP from CTD; IAGP from OMIM; IAGP from ClinVar PMID:15677485; 2 more

Identifier: DOID:9008133
Synonyms: GLC1G; WDR36-RELATED CONDITION
Parent terms: is a primary open angle glaucoma
